Organism: Macaca mulatta
Source: Gene Ontology annotations
Aspect: molecular function
Evidence codes: IBA biological aspect of ancestor; IEA electronic annotation

Genes annotated directly (3):
- SCD: enables, IEA; IBA
- SCD5: enables, IBA; IEA
- FADS2 (fatty acid desaturase 2): enables, IEA

GO term: stearoyl-CoA 9-desaturase activity
Catalysis of the reaction: 2 Fe(II)-[cytochrome b5] + 2 H+ + O2 + octadecanoyl-CoA = (9Z)-octadecenoyl-CoA + 2 Fe(III)-[cytochrome b5] + 2 H2O.
Identifier: GO:0004768
Parent terms: is a acyl-CoA desaturase activity
